Sotos' syndrome
Homo sapiens, Enrichr library DisGeNET

Set type: genes associated with a disease
Resource: https://www.disgenet.org

Genes (12):
NSD2, PREP, SETD2, PDC, NSD1, UROD, FGFR3, RASIP1, MAPK1, EPHB2, FGFR4, APC2
